Transcription factor: ATF7 (activating transcription factor 7)
Species: Homo sapiens
Database: ChEA3 tissue library, lymphatic
Content: genes co-expressed with the factor in samples of this tissue

Co-expressed genes (300):
ZFP92, GOLM2, TSTD3P, RNF26, ILK, NAA60, LRRC37A6P, RP11-353N4.5, HEXA, SYNJ2BP-COX16, ULK4P2, ST3GAL1P1, RP11-104G3.2, RBM4B, NBDY, SNUPN, MISFA, KCTD11, CH17-270A2.2, RPL23AP1, BEND3P1, RP11-23J9.7, DIRC3, RAB1B, GOLGA8M,
DCP1A, PDPK2P, MED27, RP11-458D21.5, AC025263.3, PDZK1P1, GPN1, RP11-69H7.2, RRN3P2, RP11-262H14.11, AC093642.5, CSNK1G1, PAIP2, RP11-697N18.3, RP11-453E17.3, LRRC37BP1, TMEM256-PLSCR3, YTHDF3, SUGT1, KCNJ13, TPTE2P2, BMS1P7, RP11-343C2.9, ADAM20P1, PPP1R2P1,
SMURF2P1, ERMAP, GHRL, SEPTIN14P19, RPL23AP53, BMS1P4, RP11-756A22.7, CC2D2B, FBXO24, ULK4P1, RP11-403I13.4, LINC00674, RP3-461F17.3, RP11-27I1.4, PFN1P3, MRPL35P3, STRIP1, AC016582.2, RP11-403I13.9, ESRRAP2, CCDC196, RP11-55J15.2, RP11-50E11.2, RP11-1223D19.1, NOL12,
INTS12, XX-FW81066F1.2, CSPG4P5, RPL23AP87, RP11-382B18.5, AC004381.8, RP11-505K9.4, PKD1L3, GCSHP3, C16orf82, ROCK1, OVCA2, BEND3P3, CD99P1, XXBAC-BPG32J3.20, GPR79P, CST13P, RP13-33H18.1, PRSS51, AC000095.12, SERGEF, SIGLEC22P, TMEM128, ANKRD20A5P, OAZ3,
TUBA3C, INSL6, RP11-111F5.5, C6orf47, SEC22B, STPG4, RPL23AP34, RP11-23J9.6, CSPG4, SCAMP1, OR7E38P, SDHAP1, CH17-472G23.2, ADRB3, CDC42EP3, LINC00680, RP11-74M13.5, RP13-210D15.9, MGAT2, ANKRD18CP, RNY4P13, AF011889.5, RPS21P4, RP11-1223D19.2, CXorf51B,
RBBP4P2, TPTE, PDPR, OR5BK1P, USP10, TRGV1, RP11-402G3.3, CASP8AP2, LRRC7, ABHD16A, SUV39H1, RAB40AL, VMA12, PFN1P6, CR848007.2, MATN1, RP11-690I21.3, API5, ZNRF2P2, ALX3, TUBA3E, ABCB1, RP11-407P15.1, GLUD1P2, PIGBOS1,
MRPL36, INHCAP, TMEM209, ERCC8, RP11-894J14.5, CREB1, RP5-937E21.8, CTD-2666L21.1, BMS1P21, VPS11, EAF1, TZMP1, CCDC150P1, POLR1HASP, RP11-686G8.1, PRM2, RP11-343C2.7, PFN1P4, SMIM8, DEFB109D, ZNF345, CATSPERZ, ADAM7, RP1-37E16.12, ZNF415,
CENPBD2P, SUGT1P1, PTCHD3P1, MRPS31P4, MICE, LA16C-306E5.2, RP11-249L12.1, AGAP12P, PPP1R2, FER1L5, OR2A1, BMS1P3, CCDC197, SLC30A5, RP11-15H20.8, NKX6-2, PSPC1P1, AAMDC, HSFY2, H2BC1, UBE2Q2P1, PFN1P8, AC010547.9, WDR89, BP-2171C21.2,
MTRF1L, PA2G4P4, NUPR2, RP11-574E24.3, RP11-244E17.1, RP11-84A14.6, GS1-259H13.13, ZBTB45P1, WASHC2EP, ALG1L2, RP11-322N21.2, PPP1R2B, CYP4F25P, RP11-295P9.13, GNRHR, OR2C3, RP11-231C14.6, TRIM17, MAPKBP1, RP11-77K12.5, CENPBD1P, IFT70B, RP11-236F9.2, TP53TG3D, MDP1,
CSPG4P11, STAM, CALCB, AC009120.3, TSSK1B, SRP54-AS1, ORC3, PDPK1, HCG27, RP11-402G3.5, RP4-614O4.11, SUGT1P3, RP3-465N24.5, AC005779.2, PRPF18, RAB28P5, DEFB109A, INCA1, MRPL46, TRPC5OS, RP11-128B16.5, H3P4, GLUD1P3, C3orf38, RP11-123K3.4,
RP11-266K4.1, EEF1DP2, ZFP90, BBOF1, CT83, CCDC200, GTF2IP12, RFX4, SULT1A2, AC007272.3, CCDC180, RP11-73B2.6, PDXDC2P, AC002429.5, PARGP1, RP11-369J21.13, PIK3R6, HCG22, UBXN8, AC007875.2, HAPSTR1, RP11-504P24.3, AC027682.1, EXO5, RP11-474N8.9,
ABO, RP11-795F19.5, PDXDC1, REP15, RP11-265D19.6, FTCDNL1, TIMM23B, C10orf143, PRR4, RP11-553K23.2, ZNF518A, RP3-511B24.5, RP11-145E5.5, RNF2, ZNF761, NBPF1, CCDC192, AC008694.3, CCPG1, AC096579.13, SMIM2, RP11-755J8.1, NBPF5P, TAS2R12P, STXBP4
